# thiamine-containing compound metabolic process

Organism: Drosophila melanogaster
Source: Gene Ontology annotations
Aspect: biological process
Evidence codes: IEA electronic annotation

The chemical reactions and pathways involving thiamine (vitamin B1), and compounds derived from it.

Genes annotated directly (1):
- CG14721 (uncharacterized protein): involved in, IEA

Identifier: GO:0042723
Synonyms: thiamin and derivative metabolic process; thiamin and derivative metabolism; thiamin-containing compound metabolic process; thiamine and derivative metabolic process; thiamine and derivative metabolism; thiamine-containing compound metabolism
Parent terms: is a sulfur compound metabolic process; is a pyrimidine-containing compound metabolic process
Child terms with annotated genes: thiamine metabolic process (1); thiamine diphosphate metabolic process (1); thiamine-containing compound biosynthetic process (1)
